Organism: Danio rerio
Source: ZFIN single-gene phenotypes, by affected structure or process
Aspect: zebrafish anatomy

Genes whose perturbation gives this phenotype (2):
- met (MET proto-oncogene, receptor tyrosine kinase): (located in hepatic duct) ia3Tg + MO1-met ZDB-PUB-130729-3; (located in hepatic duct) jh1Tg; m1018Tg + MO1-met ZDB-PUB-130729-3
- sox9b (SRY-box transcription factor 9b): (increased distribution) sox9b<fh313/+> ZDB-PUB-210312-7; (increased distribution) sox9b<fh313/fh313> ZDB-PUB-210312-7

Phenotype: pancreatic ductal cell
Epithelial cell found in the ducts of the pancreas.
Identifier: ZFA:0009380
Parent terms: is a anatomical entity; is a duct epithelial cell; part of pancreatic duct
